phototransduction, UV
Rattus norvegicus, Gene Ontology annotations

The sequence of reactions within a cell required to convert absorbed photons from UV light into a molecular signal; ultraviolet radiation is electromagnetic radiation with a wavelength in the range of 10 to 400 nanometers.

Identifier: GO:0007604
Synonyms: phototransduction, ultraviolet light; phototransduction, ultraviolet radiation; phototransduction, UV light; phototransduction, UV radiation
Parent terms: is a phototransduction; is a detection of UV; is a cellular response to UV
Aspect: biological process
Evidence codes: IEA electronic annotation; ISO sequence orthology

Genes annotated directly (1):
- Opn5 (opsin 5): involved in, IEA; ISO
